Disease: Experimental Autoimmune Orchitis
Species: Rattus norvegicus
Database: Rat Genome Database disease ontology annotations
Identifier: DOID:9001205
Synonyms: autoimmune aspermatogenic orchitis; EAO
Parent terms: is a orchitis; is a Animal Disease Models
Evidence codes: IDA direct assay; IEP expression pattern

Genes annotated directly (5):
- Ccl2 (C-C motif chemokine ligand 2): IEP PMID:14638441
- Hnrnph1 (heterogeneous nuclear ribonucleoprotein H1): IDA PMID:16092147
- Hspd1 (heat shock protein family D (Hsp60) member 1): IDA PMID:16092147
- Inha (inhibin subunit alpha): IEP PMID:11431143
- Serpina1 (serpin family A member 1): IEP PMID:16092147
